microRNA set: medium-chain fatty acid-CoA ligase activity (GO:0031956)
Species: Homo sapiens
Database: miEAA, GO Annotations indirect mature

microRNAs (11):
hsa-miR-1224-5p, hsa-miR-1304-5p, hsa-miR-26b-5p, hsa-miR-335-5p, hsa-miR-3915, hsa-miR-4433a-3p, hsa-miR-4689, hsa-miR-4751, hsa-miR-4768-3p, hsa-miR-5004-5p, hsa-miR-6858-5p
